Organism: Mus musculus
Source: Enrichr library Allen Brain Atlas
Set type: genes expressed above or below the brain average in a brain structure
Resource: http://www.brain-map.org/

Up-regulated or higher (301):
Abca13, Abca4, Abhd10, Abraxas2, Acaa2, Acacb, Acad8, Ace, Acy3, Adgrv1, ADH1C, Ak8, Aldh1a3, Aldh2, Als2, Ankrd34b, Apoo, Aqp1, Armcx5, Asb14, Atp11a, Atp11c, Azgp1, Bend3, Bola1,
C16ORF58, C16ORF90, C1ORF146, C2ORF82, C3ORF33, C4ORF19, C4ORF51, C6ORF118, C9ORF64, Ca5a, Cab39l, Ccdc61, Cdh5, Cept1, Cflar, Cgnl1, Chrna1, Cldn1, Cldn16, Cldn2, Clec4d, Cln8, Cog5, Cog7, Col11a2,
Col6a6, Col8a1, Col8a2, Crip3, Csgalnact2, Csrp2, Ctnna1, CTSV, Cyp2s1, Cyp7a1, Dbh, Dcaf11, Dcun1d1, Ddx11, Ddx47, Ddx52, Ddx59, Dgkq, Dio1, Dll4, Dnmt3b, Dock11, Dock7, Dsc2, Dsg3,
Ebpl, Eci2, Efs, Elavl1, Elovl7, Enpp4, Eogt, Esrrb, Esrrg, Ezr, F13a1, F5, Fam135a, Fan1, Fancm, Fastkd2, Fgfr4, Folr1, Foxa3, Foxr1, Frem1, Fsip2, Fzd4, Fzd6, Gab1,
Gadd45gip1, Gal3st2, Gan, Gas2l1, Gata1, Gem, Gemin5, Gga3, Ghrh, Gkap1, Glb1l3, Gnai3, Gng5, Gpr75, Gpx2, H13, Hadhb, Hectd3, Helq, Hmox1, Hmx1, Hoxa9, Id1, Igfbp2, Igsf5,
Ing1, Inhba, Inmt, Ipo8, Iqgap1, Isca2, Itgb2, Itpkb, Izumo1, Jak3, Kat5, Kcna7, Kcnj13, Kdm4d, Kdm5d, KIAA0391, KIAA1324L, Kif9, Kl, Klf1, Klk14, Krt18, Lama1, Nrl, Lcn9,
Lgals2, Limd1, Lipe, Lipt2, LOC100505478, Lrrc52, Maoa, Mast4, Mavs, Mettl15, Mgmt, Mier3, Mitf, Mkks, Mlf1, Mmut, Ms4a5, Msgn1, Msx1, Mtrf1l, Naglu, Nek9, Nfatc2ip, Ngfr, Nhs,
Nodal, Nox1, Npm3, Nsdhl, Nucb1, Nxn, Oat, Ogdhl, Olig3, Or6f1, Osgin2, Otor, Ovgp1, P2ry14, Pank2, Parn, Pbxip1, Pcdh9, Pcdhb1, Pcnx3, Pcolce2, Pdgfrb, Pdpn, Pdzd7, Pgpep1l,
Phb1, Phox2a, Pigx, Pikfyve, Pkd2l1, Plac8, Plekha8, Plekhg2, Plekhg3, Plekhh2, Plekhn1, Pm20d1, Poldip3, Prelp, Prkdc, Prlr, Prodh2, Prps2, Ptprc, Pyroxd2, Raver1, Rbms1, Recql4, Rel, Rfxank,
Rgs5, Ric3, Rida, Rinl, Rpp14, Rps17, Rpusd4, Rrm1, S1pr3, SAA2-SAA4, Scaper, Scarf2, Scgb3a1, Sema3b, Slbp, Slc15a4, Slc19a1, Slc22a5, Slc24a5, Slc25a17, Slc28a3, Slc30a5, Slc31a1, Slc35d2, Slc35h1,
Slc39a13, Slc39a9, Slc4a5, Slco1c1, Smpdl3a, Sod3, Sostdc1, Spag4, Srp68, Srsf9, St6galnac2, St8sia4, Stard9, Steap1, Stra6, Taf5, TAZ, Tbc1d9, Tbx15, Tc2n, Tcn2, Tgfb2, Tinag, Tmem176b, Tmem192,
Tmem237, Tmem39a, Tmem61, Tmem72, Tmprss11a, Tmtc3, Trat1, Trim7, Trpm7, Tspan12, Tspan32, Ttn, Ttr, Tymp, Tyw3, Ube2u, Uqcr10, Usp39, Xirp1, Zbtb49, Zcwpw2, Zfp142, Zfp341, Zfp69, Zkscan5,
Znrf4

Down-regulated or lower (300):
Mical2, Vax1, Hbs1l, Eif4ebp2, Arg1, Rorb, Sytl4, Tbc1d16, Dhfr, Epsti1, Gga1, Bcl7c, Zbtb8b, Slc22a1, Tap2, Prr12, Slc16a11, Yipf4, Med25, Prkar2b, Tmc8, Spata2l, Gdf6, Epn2, Poglut2,
Sh3yl1, Exosc7, Kctd16, Uhrf1, Mettl8, Tmem144, Ssr3, Lhx2, Camk2a, Rhebl1, Aup1, Kcnk16, Plxnc1, Ada, Smpd4, Lsm11, Apoc4, Six3, Lingo1, Pcdhga12, Cdk19, C11ORF94, Vma22, Zc3h10, Etv5,
Ddx39b, Kras, Kif2c, Spink1, Zfpl1, Tlcd4, C10ORF54, Fgd6, Nkd1, Kcnmb4, Pcdh1, Wdr5, Kcnb1, Tspan10, Phf23, Gnmt, Ciao3, E2f1, Kcnh5, Proc, Stmn4, Lif, Enpp3, Nat14, Cwf19l1,
Aldh3a2, Npy1r, Mfap2, Alg3, Padi6, Crls1, Rcc1, Ttc8, Xrcc4, Lipg, Noc4l, Serpinb13, Plec, Lrrc40, Dgkg, Sirpb1a, Sh3bp2, Rln1, Ppef2, Dab1, Herc1, Zfp422, Kri1, Bcl11b, Cdca3,
Pum1, Nfu1, Mdfi, Zcchc9, Appbp2, Fermt1, Cxcl13, Eef1g, Dync1li1, Calb1, Nox4, Rtn4rl1, Grin2b, Vti1b, Inpp1, Fubp1, Zswim1, Pah, Fam110a, Rnasek, Bspry, Il23r, Med6, Sstr1, Ereg,
Crabp2, Pip, Ucma, Serpinb11, Acp2, Sfxn2, Enox1, Nedd4l, Banp, Ppp1r9b, Prss23, Figla, Klhdc4, SERPINA1, Iffo2, Hip1, P3h3, Actl9, Klk12, Mgat1, Rnf144b, Phtf2, Ccdc77, Ube2h, Srpx2,
Polr3f, Ncaph, Lix1, Tesk2, Plb1, Alas1, Icam5, Man1c1, Vps37c, Gtf2e2, Brd3, Fam32a, Dpf1, Erlec1, Slc33a2, Rgs16, Aadac, Pth2r, Kdm3a, C1ORF35, Ccdc86, Emp3, Zscan20, Muc13, Fkbp1a,
Lmbr1, Nop16, Sds, Mbl2, Bdkrb1, Gpr26, Tspyl1, Chd3, Snrnp70, Pdia5, Jph4, Fblim1, Tbc1d10a, Nars2, Rpap2, LOC100132146, Scn5a, Ect2, Rassf1, Olah, Comt, Cdca5, Gabrp, Gda, Slc36a2,
OR2T8, Rnf180, Xrcc2, Zswim3, Agxt, Klk10, Aadat, Ebp, Cbx2, Fancd2, Rcc1l, Pou4f3, Mettl22, Tmbim6, Rad51ap1, Nxnl1, Cinp, Ssh3, Sebox, Ung, Btg2, Tmem198, Ndufb11, KIAA1598, F2rl1,
Serpina10, Srpx, Fos, Uqcrq, Hs2st1, Gabra4, Gch1, Mprip, Pla2g3, Nemp1, Dgcr8, Smc4, Csmd1, Zdhhc4, Smc5, Ramp1, Ccnl2, Rab27a, Mcoln2, Nupr1, Rnf2, Arpp21, Pla2g15, Alpi, Nudc,
Alkbh7, Grhl1, Pdzd4, Aco1, Btbd3, ZNF644, Peli1, Itgb7, Thap1, Hoxc12, C15ORF39, C1ORF54, Rfc4, Eif3m, Or10s1, Lect2, Mpo, Xpo1, Rfesd, Stk32c, B3galnt1, Adamts8, Lrrc42, Cul2, Cyria,
Dkkl1, Ahsa1, KIAA1211L, Cldn8, Slc46a3, Il17b, Scly, Cd5, Lhx6, Lmx1b, Htr1a, Metap2, Fgg, Rnpc3, Cav3, Klhl10, Dhx30, Angpt2, Eepd1, Extl3, Slc66a1, Pacrgl, Deaf1, Zmynd11, Sltm

Gene list: Medial vestibular nucleus
